TNFRSF6B (Homo sapiens): relations recorded in curated interaction databases

TNFRSF6B interacts with ARSA (BioGRID) [PMID 33961781]; CDHR4 (BioGRID) [PMID 33961781]; CFC1 (BioGRID) [PMID 33961781]; CLEC2B (BioGRID) [PMID 33961781]; CST11 (BioGRID) [PMID 33961781]; DNAJC5B (BioGRID) [PMID 33961781]; EDN3 (BioGRID) [PMID 33961781]; ELSPBP1 (BioGRID) [PMID 33961781]; EPHA8 (BioGRID) [PMID 33961781]; FASLG (IntAct/DIP/BioGRID/HPRD) [PMID 9872321, 10318773, 11994433, 21300286]; HNRNPH1 (BioGRID) [PMID 26760575]; HSPA5 (BioGRID) [PMID 33961781]; JMJD8 (BioGRID) [PMID 33961781]; KEAP1 (BioGRID) [PMID 33961781]; KLHL3 (BioGRID) [PMID 33961781]; KLK1 (BioGRID) [PMID 33961781]; KRTAP10-3 (BioGRID) [PMID 25416956]; KRTAP10-9 (IntAct/BioGRID) [PMID 25416956]; LDLRAD1 (BioGRID) [PMID 33961781]; MFAP4 (BioGRID) [PMID 33961781]; OIT3 (BioGRID) [PMID 33961781]; ORC4 (BioGRID) [PMID 33961781]; PPP1R7 (IntAct/BioGRID) [PMID 23414517]; PRG2 (BioGRID) [PMID 33961781]; S100A5 (BioGRID) [PMID 33961781].
TNFRSF6B interacts with SDF2L1 (BioGRID) [PMID 33961781]; SLURP1 (BioGRID) [PMID 33961781]; TNFSF14 (IntAct/DIP/BioGRID/HPRD) [PMID 9462508, 10318773, 11390428, 11994433, 21300286, 25087510]; TNFSF15 (IntAct/DIP/BioGRID/HPRD) [PMID 11911831, 21300286]; YTHDC2 (BioGRID) [PMID 33961781].